Organism: Homo sapiens
Source: DoRothEA, low-confidence levels D and E
Confidence scale: A (highest, curated) to E (lowest, predicted from motifs or co-expression)

Confidence E, positive mode of regulation (581):
PAFAH2, NMI, DPYSL2, ACADVL, PPFIA4, JRKL, EVI5L, HDDC3, MYO18B, HEY2, ZSCAN20, ZNF528, SNRNP48, ZNF524, GGT1, TCEAL2, SLC35G5, KLF4, CEP350, TRIM38, ZNF443, ZBTB7A, ZFHX3, ZNF823, KCNT2,
TERT, DYSF, KCNH3, ZKSCAN7, WNK2, ZNF563, PURA, BAG6, PEX3, TRIM55, KRT10-AS1, ZNF2, TMPO, LLGL2, KPLCE, ZNF468, CA9, UQCC6, ARMC7, KCNA5, OMA1, PUS7L, CPOX, TMEM91, ZNF410,
UBE3C, ASF1A, ZNF799, ENKUR, CAMK2G, ZDHHC11, SPRY2, CMTR2, TPSD1, TRARG1, SLC35E1, POLE4, FOXP3, PDE4A, PTRH1, NIPA1, TUBGCP2, SLC35G4, TNS1, SRGAP3, RMI1, BPTF, PTPRB, COG8, AHCYL2,
LTN1, PABPC5, MYO18A, CTSH, NAA11, RAB15, CDK14, ZNF525, ADGRG1, CACNA2D3, DRAM2, NOD2, DFFB, ZNF837, MAP3K13, MTERF1, ALG6, RSRP1, LTA, MITD1, SYTL3, TIGD2, TFAP2A, PAPLN, FIZ1,
DEFB124, FBXO46, ERLIN2, ZNF616, METTL6, TSPAN9, ATG4C, SLC33A1, RHBDL2, NRXN2, SSC4D, SPMIP4, XKR8, ZNF561, KREMEN2, CCDC125, ZNF33B, CLVS1, LYRM7, FGF4, TSLIG3C, SET, MED12, ELMOD2, METTL18,
OGFOD1, GTPBP10, ZNF180, ITFG2, ZFP82, TIMM17A, NOTCH1, H1-8, PHLDA3, SLC75A1, PDIK1L, SAMD14, POC5, ABHD10, RNASEL, CAPN12, C1orf210, PER2, PLXDC2, INTS8, LMTK1, DUSP16, ZNF594, ENPP7, ZBTB3,
USH1C, APC2, GOLGA6L7, SRCIN1, ENPP2, TBX5, ZNF550, FEZF1, E2F3, PGBD4, TBC1D8B, POM121L12, SAMD13, SLC35B2, BEGAIN, MAD1L1, CC2D1B, ZNF879, CDK6, BIRC6, INHBA, ZNF485, HSD17B3, DUSP28, CCDC7,
C5orf63, NAPSA, ZNF713, GRHL3, NR1H2, NCBP3, MSL2, FOXP2, HEATR6, ZFP62, TBL1Y, ACSS2, HUWE1, PAFAH1B1, FANCF, ZNF623, POP5, NLGN2, GAL3ST3, ZNF572, ZNF225, CNEP1R1, ZNF691, ZNF813, MTA2,
ZNF28, ROBO1, XRCC6, MCM9, HSPA8, HSPG2, COASY, MAPK12, ANKRD13C-DT, SPTB, C11orf86, ZNF772, PLD5, TRAPPC9, ULK1, BRSK2, RNF34, KLHDC10, ZNF638, SLC25A40, PRKAG2, TNNI1, PAPPA, UNCX, CEP250,
SMUG1, BCOR, ZKSCAN4, KIF2C, WDR89, UFSP1, HYLS1, RASGRF1, ZNF737, DMKN, SIRT5, PTPRR, CDSN, NUDT22, GDF5, EVC2, LIN28A, TRIM66, ALDH5A1, PARG, FBXL4, NRAP, ERLIN1, TRPS1, PSME3IP1,
ZNF260, THAP9, TMEM68, PPP2R2C, MAP3K7, CCSER1, ABCF2, NDN, SLC35G3, ANKDD1B, PLSCR2, MTO1, RFPL2, TLE3, KBTBD6, PTGS1, PHLDB1, BMAL1, CNPY2, MYH7B, TMEM101, LYPD4, EFHC1, ANKRD49, MIA2,
TMEM60, EBF2, POGLUT2, MIA3, U2AF2, ZMYND8, ZNF23, TRMT1, GATAD1, ACP7, NKPD1, UAP1L1, ALDH1L1, ZNF607, YPEL2, ZFP69, DESI1, SPMAP2, TAPT1, GNG8, SPATA8, MED14, NUDT21, CERKL, ERI2,
STEAP3, ARHGAP27, PSMD12, IL17D, ABCA2, EML1, ZMIZ1, MIDN, HAPLN3, ZNF681, GC, CIAO2A, ORC4, MTUS2, MYADM, LIPA, SEMA4D, THNSL1, LRRC4, ZNF667, OC90, ADGRB2, SYTL4, ITPRID2, HARS2,
SLC43A2, SPON2, UBE2S, DUOXA1, SLC35A1, UBE2C, DUSP18, CHTOP, TPSAB1, MYL9, SLC17A4, ORAI2, TGDS, CASP6, DICER1, KDM1A, LYPD1, CFP, TRIM9, ARV1, SNTB1, EIF2AK2, TANC1, IL40, ZNF420,
BUB3, SUN1, CCDC42, KCNC3, GTF2IRD2, GSTM1, ZSCAN26, WDR53, TMCO6, TP53, KCTD6, COQ5, SPATA32, DMRTA1, DUS4L, ZFYVE19, TCF3, EDDM3B, ZBED8L, MS4A12, ZNF608, PCGF1, LDB1, CD58, SLC22A7,
TYW5, KLHL9, AP1G2, SHOX2, DUSP23, GTF2H5, BCDIN3D, FSAF1, KPNB1, TRIM68, UBL4A, CTDNEP1, PLPP1, RAB8A, VBP1, SLITRK5, RSPO3, SYN3, IFITM5, LDLRAP1, HEPH, MBD6, CYP4F3, PWWP2A, DGKD,
ZNF705B, ZNF619, TTL, ZNF184, LRRC55, TAF4, ZNF776, HK1, EIF3F, MKKS, CSNK2A2, UNC93B1, ZNF19, LHX4, DIP2B, TYSND1, MSI2, DEFB115, PTPRA, TRPT1, PIGM, GALP, SLC46A1, NME6, ENPP4,
CHRNA4, DTX3L, ELP5, CRYAB, WDCP, KIAA0319, SCAMP1, PIGV, TPCN2, TRPC4, CDK5RAP2, TBPL1, BRD1, ZNF253, SPAM1, CRHR1, ATG4B, ZNF138, ZNF30, EDDM3A, RPS6KA2, CCDC102A, TBL1XR1, GNA14, CRX,
GLIPR1L2, ADRA1B, ZNF510, ZNF169, HOXA13, ASRGL1, MPO, COQ8A, MINPP1, TTC5, PDLIM2, ST18, SLX4IP, KAT8, PTPRG, ATF3, NPR2, MRC2, NAPEPLD, UBAP1, WDR5B, LILRA2, CCDC121, ABHD6, CTBP2,
TAF1, PRRC1, NKAPD1, RNF4, TRMT13, ZNF16, CLCN7, HPS3, TMEM79, CRB3, GCNT3, SLC35C1, USP19, ZNF701, GTF2IRD2B, PIH1D2, ANK1, DYNC1LI2, ANKMY2, UBASH3A, TCEAL4, FIBP, C9orf85, BBS10, SSPOP,
SLC26A9, GIN1, TMEM260, MYRF, HDGF, IGFBP5, TIGD1, C11orf71, EPS8L1, ZNF212, RBMS2, MYH9, DNMT3L, PRAP1, RABIF, VAPB, ZNF264, ZMYM1, PGBD2, ZNF780A, TM7SF2, ZNF311, TEFM, ZNF675, GOLPH3L,
PRMT7, RASSF5, DTX1, TP53INP2, ISCA2, TPSB2, SETD4, ZNF132, CYTH1, CDC20B, MRPS31, ZNF774, RESF1, LRIF1, PCDHGC3, FAM117B, TF, TFAP4, CMTM5, TPM4, POFUT3, STYXL2, PCMTD2, VMA12, SUGT1,
GON7, SH2B3, KBTBD7, HOXC10, SPRR1A, APOM, MSRB2, ZNF705G, PARP9, SERAC1, GJA5, ASTE1, THAP3, ZNF234, ZNF845, PIK3AP1, SH2D4B, TM9SF2, FAXC, H6PD, ADD1, C2orf68, DENND10, DCAF17, SKP2,
ZNF341, SGPP1, ZNF320, GEMIN6, CAPS2, FOSB

Transcription factor: ZNF816 (zinc finger protein 816)
